# Reticulon

Organism: Homo sapiens
Source: Harmonizome dataset InterPro Predicted Protein Domain Annotations
Set type: protein domain
Association: protein-protein domain associations by sequence similarity to domain signatures
Measurement: association by computational motif search

Genes (8):
ARL6IP1 PRR18 RETREG1 RETREG2 RTN1 RTN2 RTN3 RTN4

Link: https://www.ebi.ac.uk/interpro/entry/IPR003388
